Mouse 28 Sncg
Mus musculus, Enrichr library Allen Brain Atlas 10x scRNA 2021

Set type: marker genes of a cell type
Resource: https://portal.brain-map.org/

Up-regulated or higher (304):
1110002L01Rik, 5031425E22Rik, A330102I10Rik, Abcc5, Adra1b, Agpat4, Agps, Ak6, Akap10, Ankrd13a, Ankrd26, Hap1, Apex2, Arhgap18, Ascc3, Asic1, Atm, Atxn3, Aup1, Aurkaip1, AW554918, Azi2, B630019K06Rik, Bend4, Bicd2,
Bmper, Brd3os, C1qtnf4, Cacybp, Capza1, Cbx4, Ccar1, Ccdc107, Ccdc92b, Cct4, Cd99l2, Cdc23, Cdkal1, Cdv3, Cenpc1, Cep170, Cfdp1, Cited2, Cldnd1, Clpx, Cnbd2, Cog4, Copg2, Coq7, Cpne2,
Crppa, Csdc2, Ctla4, Ctnnbip1, Ctxn2, Cygb, Daam1, Dazap1, Dcaf17, Dcaf5, Dcp2, Ddx3y, Dhx30, Dlx1, Dnajb2, Dock7, Dpysl5, Dusp26, Dut, Eea1, Eef1e1, Eif2s3y, Enho, Ergic3, Ezh1,
Fam174b, Faxc, Fbxo36, Fitm2, Fkbp15, Flot2, Fnbp1, Fnbp4, Frmpd3, Galnt1, Gfod2, Gigyf1, Gm13889, Gm19710, Gm26763, Gm27241, Gm29514, Gm42984, Gm44511, Gm45435, GM47283, Gm47710, Gm48228, Golga7, Gpatch4,
Gpsm1, Grb10, Grin2d, Gsdme, Gtf2a2, Hccs, Hipk2, Hmgb3, Hmgcll1, Hps4, Hs3st5, Htr7, Htt, Hypk, Ikbkb, Il17d, Il6st, Imp4, Inha, Ino80b, Isca2, Kantr, Kcnk9, Klf8, Klhl13,
Klhl5, Kxd1, Lasp1, Lbh, Lin52, Lrch1, Lrch3, Lrrcc1, Lsm5, Lsm6, Lsm7, Macroh2a1, Man2c1os, Map3k4, Marchf4, Mast1, Mcts1, Metap2, Mettl15, Mettl16, Mettl8, Minar2, Mirg, Mnat1, Mrpl52,
Mrps10, Msantd2, Mturn, Myef2, Myo9b, Nap1l3, Ncbp3, Nck1, Ndufaf7, Nelfb, Nemf, Nfs1, Nhlrc2, Nkap, Nop53, Nsmce2, Nt5c3, Ntmt1, Nudc, Nudt5, Odf2, Osbpl9, Ostm1, Pank1, Panx2,
Peg10, Pex5, Pgrmc2, Phf20, Pigx, Pja1, Plppr3, Pom121, Pot1b, Ppp1r11, Ppp2r1b, Prkaa1, Pkd2, Prmt2, Psmb6, Psmd4, Pspc1, Ptpro, Pum3, Qpct, Rab21, Rab39a, Rack1, Rbbp7, Rbm10,
Rcn2, Retreg1, Rgmb, Rimklb, Rmnd1, Rnf138, Rnf146, Rpl12, Rpl36al, Rpl7a, Rplp2, Rpn2, Rps15a, Rps6kb1, Rspo3, Rufy1, Rundc3b, Safb2, Samd4, Sar1b, Sarnp, Scaf8, Scg3, Sdc2, Sdf2,
Senp7, Sergef, Sfxn1, Sgcb, Sgce, Sgsm2, Sh3gl3, Shoc2, Smim30, Snrk, Snrnp40, Snrpe, Snrpf, Snrpn, Socs5, Spaca6, Spred3, Sri, Stip1, Stoml2, Stt3a, Stx16, Suco, Sugp1, Syn3,
Syncrip, Tbc1d12, Tbc1d17, Tbc1d22b, Tbc1d9, Tbcb, Tcta, Terf2, Tfcp2, Thada, Thap3, Tial1, Timm17a, Tle2, Tln1, Tmbim4, Tmem106c, Tmem131l, Tmem196, Tmpo, Tnfaip8l3, Tnip2, Tnks, Trabd, Traf3,
Traf3ip2os1, Trmt112, Trmt13, Tro, Trp53bp1, Ttc28, Tut4, Txndc11, Uba6, Ubap2, Ube4a, Ubr5, Usf2, Vbp1, Vcf2, Vps72, Wdfy2, Wdr70, Wsb1, Zfp248, Zfp267, Zfp335os, Zfp354c, Zfp422, Zfp444,
Zfp532, Zfp788, Zfp942, Zmym6

Down-regulated or lower (20):
- A830018L16Rik (RIKEN cDNA A830018L16 gene)
- Adcy1 (adenylate cyclase 1)
- Amph (amphiphysin)
- Atrnl1 (attractin like 1)
- Cacna1a (calcium channel, voltage-dependent, P/Q type, alpha 1A subunit)
- Cacna2d1 (calcium channel, voltage-dependent, alpha2/delta subunit 1)
- Cap2 (cyclase associated actin cytoskeleton regulatory protein 2)
- Epha5 (Eph receptor A5)
- Frmpd4 (FERM and PDZ domain containing 4)
- Gpr158 (G protein-coupled receptor 158)
- Gria3 (glutamate receptor, ionotropic, AMPA3 (alpha 3))
- Kcnj3 (potassium inwardly-rectifying channel, subfamily J, member 3)
- Mbnl2 (muscleblind like splicing factor 2)
- Pbx1 (pre B cell leukemia homeobox 1)
- Pak1 (p21 (RAC1) activated kinase 1)
- Rgs7 (regulator of G protein signaling 7)
- Serpini1 (serine (or cysteine) peptidase inhibitor, clade I, member 1)
- Sirpa (signal-regulatory protein alpha)
- Gda (guanine deaminase)
- Slc8a1 (solute carrier family 8 (sodium/calcium exchanger), member 1)
